familial partial lipodystrophy type 4
Rattus norvegicus, Alliance of Genome Resources disease annotations

A familial partial lipodystrophy characterized by autosomal dominant inheritance of loss of subcutaneous adipose tissue primarily from the lower limbs, insulin-resistant diabetes mellitus, hypertriglyceridemia, and hypertension that has material basis in mutation in the PLIN1 gene on chromosome 15q26.

Identifier: DOID:0070205
Synonyms: familial partial lipodystrophy associated with PLIN1 mutations; FPLD4; PLIN1-RELATED CONDITION; PLIN1-related familial partial lipodystrophy; PLIN1-related FPLD
Parent terms: is a familial partial lipodystrophy; is a autosomal dominant disease
Evidence codes: IEA electronic annotation

Associated genes (1):
- Plin1 (perilipin 1): implicated via orthology, IEA based on PLIN1 (Hsa)
